Transcription factor: TBL1XR1 (TBL1X/Y related 1)
Organism: Homo sapiens
Source: TFLink, small- and large-scale evidence (part 3 of 3)

Targets, continued:
IL1RN, CTDSPL2, BLMH, SCAND1, PLEKHO2, CHMP5, C22orf46P, CSNK1A1, WDTC1, PRKRA, USP53, PCED1B, TMEM245, PRELID1, ASH1L, EXD2, ZNF66, CSRNP2, SH3BP1, SIL1, BAIAP3, TMEM14A, LRPAP1, ZCCHC14, MAT2A,
ZCCHC9, RPL3L, ATXN7L3B, SLC5A3, H2AZ2, IMPA2, SMIM1, BDP1, POGZ, PRR12, STAT2, PEG10, MGME1, TTC16, PIEZO1, PARP4, ATP6V1C1, SAR1A, GARIN5A, SERTAD3, PACRG, ADRM1, MFSD2B, KCTD2, EBPL,
MPV17, TMEM177, PDE11A, LENG8, UBE4B, ADSL, SLC3A2, ZNF426, FAM174A, MTARC1, PIGC, SPACA6, NHSL3, FKBP2, TRIM31, ARHGEF28, CPEB3, BAD, CNBD2, DGUOK, KRIT1, EXOSC7, AP1M1, BUB1, POMT2,
MYD88, TTF1, FBXW5, GOSR2, ZNF354A, TTC17, PSMB5, ZNF610, B4GALT3, TMEM182, NFX1, NOS3, MAP3K14, RAB4A, NAA20, PTGES2, MAD2L1, PGBD2, PRRC1, ADAM11, ANKRD46, GDI2, LYSET, RBP5, HSPBP1,
KPNA5, AK6, ZDHHC16, NCAPG, VGF, ZNF593, DDX21, C8orf76, C19orf25, PARP8, RAB11FIP3, FGB, HS6ST1, PTAR1, RTCA, IKZF5, GTF2E1, NR6A1, DOT1L, CHN2, UBAP2L, MISFA, BBS4, WDR43, NSUN5,
NUTF2, NUF2, CNTFR, RALB, COPS9, EIF5A, PCF11, CHCHD4, NAA40, CELF1, PDCD2, KAT7, SRRD, ENKUR, SLC7A8, TAFA4, PIGK, HMMR, ELF3, SLC37A3, TAF4B, ZBTB12, NR2F6, ACAA2, MAPK9,
COPB1, ARGLU1, ZNF19, C6orf89, TANK, CNOT11, CTDNEP1, ORC6, STOX1, RTKN2, ICE2, ALG5, CCDC127, TRIM8, HMG20B, CCR1, DVL1, TSG101, KRT8, SLC35D2, COG3, AMPD2, CASP10, WDR25, ZNF215,
IRF8, BIRC3, ERC1, APOB, ZNF490, ELL3, CKS1B, RHOH, INTS14, ZNF304, RPL4, POLR3E, OSBPL9, THAP11, LEPROTL1, METTL3, ATL1, DOCK2, TMEM69, CARD8, FOXQ1, MGAT2, TXNDC2, MAGI2, ERBIN,
MSL2, DDOST, VEPH1, C3orf18, AHR, DGLUCY, STX8, HMGXB3, ATG4D, MBD3L1, ZNF737, TAF7, WAPL, NNMT, SOS2, SLC1A5, ECHDC1, GAS2, LDHD, HNRNPL, ANXA4, MXRA7, ADGRF3, CEP41, FAM204A,
ITGB8, POLR2E, NDUFC2, TLN1, TSN, RPL36A-HNRNPH2, IFT46, NUP210, SLC25A16, FCGRT, SLC4A4, CCDC47, GFPT1, PUS3, DENND2B, ZNF768, CAPRIN1, MID1IP1, ZNF75D, ERMARD, DSTN, ACACA, ANKFY1, SERPIND1, PLOD3,
MPV17L2, SMARCA5, EFNB2, FMC1, FAM76B, PLCL2, TEN1, CNOT4, TMSB10, SNAI1, PTPN6, LITAF, MEX3B, CCT6A, RLIM, ENTPD5, PBX2, DENND5A, KCNJ4, AGAP1, MIDEAS, RUBCN, INAVA, HLCS, TM4SF1,
CPNE1, FAAH, MLF2, TIMM22, WIPI1, KDM2A, TSPAN9, LZTS3, TCIRG1, ABTB2, ZNF334, EDC3, IL32, SP5, BTBD2, ZNF3, TASP1, SOS1, CPT1A, TMEM41B, OGA, SPEF1, CFAP53, TNFRSF10D, H2AC25,
BRPF1, UBOX5, CCHCR1, CFAP74, FAM169A, UFD1, TFAM, GSK3B, POLR1H, SCRN2, CTR9, HLA-DMA, RIMOC1, PCCA, KLHL30, RCAN3, KMT2C, EXOC7, CDKL1, BRIX1, MRPL52, TUBD1, CELSR2, TNFRSF1B, CAPS,
JRK, CABIN1, VDAC1, SLC12A8, DMXL2, MAU2, SUGP2, BAIAP2, CAT, BAX, TYK2, ATP8A1, SYNPO, AP5S1, RWDD2A, SFN, WASHC2C, CYSRT1, POLE4, PLEKHG2, MAX, RPS6KA5, SZT2, ENY2, SLC38A3,
PHOSPHO2, LRRC56, B3GALT6, CNTN4, SESN1, ELOVL6, TMED4, C20orf96, RYBP, RPL10, LYSMD4, VAT1, ABHD4, PAPOLG, TTC9C, HSF2BP, DENND2D, MAP4, ANO6, MRPS34, FKBP9, RPE, ZNF587, OGT, SNX24,
NABP1, KCNJ11, DHX38, TMED8, PRIMPOL, HOXB6, ZNF24, AMZ2, KRTAP2-3, IL17RB, PAXIP1, TMEM272, KRT10, MROH8, ERCC3, TBC1D8, MAF1, OSGIN1, ELOVL2, NFE2L1, PRDM2, BUD13, C17orf75, TRPV2, MRPS18A,
EIF4EBP2, EMC7, MANSC1, ATP2A3, PRKCSH, BLOC1S4, HSPA1A, TBC1D20, GCC1, EEF1B2, AIP, LRTOMT, PER2, GPC6, C15orf61, SPRYD4, CILK1, LSG1, SOD2, DENND4C, DOP1B, NDUFA3, GOT2, ADH4, NOL6,
XPO4, ATAD3B, SNX12, CWC27, DAZAP1, BACH1, HOXC4, ABI1, CMSS1, MED28, IFT57, FTL, LDAH, SH3GLB2, WDR48, TMEM106B, RABIF, NATD1, DNAAF3, UBLCP1, MAK, TXNDC9, SLC71A1, PIGO, ZWINT,
SLC25A27, ACADVL, ARID5B, MTPN, FOSB, EYS, EXO5, SPATA2, AKT2, SWI5, UQCC5, OBSCN-AS1, ZNF674, ANGPTL4, CEP43, EFEMP2, TTC4, ENO1, BCAS1, GIGYF1, CFL2, KMT5B, CAMK2N1, SMAP2, KPTN,
TXNIP, FADS2, PARP3, SNAPC5, HIGD2A, CPSF6, DIPK2A, SLCO2B1, CCL25, COMMD1, TIMM21, SETD4, BEST1, RAP2C, TNNI3K, TRAPPC10, ZNF75A, TCOF1, ABCA8, PLPPR3, ZNF383, FIBP, ALPK2, PLD6, TMC8,
HBS1L, ZNF432, HIRA, SRSF6, AMER1, BRD8, CEP95, ZNF638, MORN4, SLC35E3, SMIM29, GCA, AIFM3, AHDC1, RAB2A, KCNJ6, SIGIRR, ABCA7, LIMS1, CREBL2, DBR1, ANTKMT, NFE2, YIPF3, ZNF391,
MLLT10, INTU, CFAP251, TNS1, ZDHHC7, MELTF, THAP1, PSMB1, TASL, MCM4, STK32C, FGG, BRD3OS, JMJD6, FLAD1, EIF4EBP3, ZMYM4, TMEM44, SLC25A14, UBE3C, CREB3L3, PRDM1, N4BP3, NEU2, GEM,
TM9SF3, SMCO1, GOLGB1, PPP1R2, F2, CCDC71L, ACAP2, MAP3K2, ARHGEF2, MYL6B, COMMD4, MDH1B, ZCWPW2, RNASEH2C, FNDC3A, ZFPM2, TICAM1, CETN3, EDA, ATP2B4, TMEM161B, TOR1B, CCDC163, FGF1, CHCHD6,
DNAJC10, GET4, MBOAT7, PWP1, RPL10A, MAD2L1BP, ARHGAP22, LTV1, TCEA2, PFAS, SEC22B, RNF121, UBAP2, ATP11A, MARK4, KBTBD2, ZNF789, RHAG, CLTCL1, MYH10, LBR, PHLDA2, SMOC1, B3GNT2, ZNF282,
ZNF267, SFSWAP, RNASE4, UTS2B, BNIP3, ELMO1, RNF213, PUS7L, LIN37, RAB5IF, GATB, NSMCE1, NT5C2, COX15, RBPJ, TMEM87A, RPS7, LINC02898, SHARPIN, NUP214, ADAP1, NHERF1, NAPB, ACVR1, EIF4G3,
MYEOV, TMCO6, USP32, TBC1D5, ACAD10, TP53, RNASEK-C17orf49, NFKBIL1, GLOD4, TMEM41A, ADAMTS14, PHLPP1, UBE2Z, PPAT, PRODH2, FUT1, CTTNBP2NL, TPD52, NET1, SLC38A8, TRIM24, SLC15A3, GLRX3, ZNF276, FTCDNL1,
ZCCHC8, IPO9, AREL1, LRRC1, IFI16, KHDRBS3, SELENOO, SLC22A10, SLC35H1, TMEM53, TIGD4, MRPL19, ATP6AP2, CRADD, RRM2B, GALK2, TSC22D1, NUP42, IFI30, EI24, PEX3, SGCE, YDJC, DNTTIP1, ANO8,
MORN1, CCNB2, COQ4, EIF3D, MAP3K10, PPHLN1, PAOX, POLR3F, FAM216A, AKR1B1, SMIM12, DELE1, NUDT5, GOLGA2, ACTR3C, LIX1L, TRPM7, COQ8B, CNN3, NOP58, LETMD1, FHL2, AURKB, SLC9B1, CDC7,
EIF3G, UQCC2, CISH, TLR5, ZC3H3, FUCA2, NUDT2, ACTR2, SRA1, FAAP24, LGMN, PTMS, MAPKAPK3, MAPRE2, CLTC, ZNF554, PPIL2, GANC, AGPS, RPS28, TMEM38A, RBM45, NRBP1, GCN1, PPP1R15A,
DCAF1, SIKE1, NDFIP2, ETHE1, G6PD, DEPDC7, UBE2W, GARNL3, INPP5F, ZNF16, ARF6, FCHO1, PFN4, RUNDC1, TMEM214, HDAC9, METTL15, TPPP2, TNFRSF12A, MCOLN1, SULT2B1, EVA1A, TKT, SUSD1, TBC1D22B,
GTPBP3, ICAM4, QARS1, PARP16, TSEN34, ETS2, ZBTB9, FAM117A, PCBP1, RIC8B, SLC15A4, ZDHHC1, SP3, PRR13, DMGDH, KDM6B, ALAD, PEX16, SLC12A2, HSPA4, LEAP2, PRKCI, MIPOL1, ZNF70, P3H1,
RBM43, ANKS3, HMGCS1, COG4, FBXO38, DNAI7, MKI67, TSR1, CNIH4, DNAJC17, SLC38A5, SNX19, SMC5, GDF9, ARID1A, LRP6, TDRD7, LONRF3, SLC25A22, TMEM97, VNN3P, TENT2, FAM110C, NCF2, YWHAH,
BTRC, ITIH4, INTS6L, GABARAP, NPHP1, DPH1, TNNI3, RFX3, NAMPT, CLIC2, ZFP64, AGA, RSBN1L, MAN1A2, ANKRD52, EP400, ZNF26, FIGN, TRIM40, MRPS25, SLC2A8, FAU, MS4A1, BTG1, RER1,
SLC50A1, COL27A1, ACSL3, RALGDS, ARMC12, FLCN, SLC6A19, DRC9, CPT2, FRMD5, OAS3, CNST, CCNH, TOP1, APBA3, COQ6, SLC39A10, MRPL30, SH2B1, ATP6V0E1, MYORG, WSB1, MCUR1, PIERCE2, RNF44,
INTS9, INO80B-WBP1, MASTL, EPHX1, TMEM169, CHKB, ZC3H8, ZNF280A, TRIAP1, TFB2M, ERCC4, TM7SF3, IGFLR1, DYRK1B, CSF2RB, PAQR3, SKP1, GSDMB, TTC7A, VPS29, LTBP1, MINDY3, UBE2D1, ATG14, GABPB1,
ASAP3, SARDH, PEX19, EEF1A1, AP1G1, NOP14, XRCC6, FAM120B, MON2, TJP1, GMPPA, TUBG1, MAML2, IL1RAP, ZNF441, CFAP161, CUL2, PTRH1, CST9, TTC1, KCTD16, OPRL1, AQP8, CPEB2, SLC51B,
RIC1, SENP5, KDM5C, SCAMP5, CTNNBL1, TSPOAP1, PSD, NRARP, NPL, SOCS2, ATP5F1E, ID1, USP34, OTUB1, PRR5, ATAD5, SETD6, YES1, MYSM1, MT1X, FBXO6, EMG1, ADAM9, TOR1AIP2, FNIP1,
RFXAP, DSE, TGFBRAP1, CES2, RPS4Y1, UBE2Q1, HPS5, HPS3, ORAI2, LSS, CDC42BPA, KLK2, MBIP, ADAT1, SULT6B1, PAFAH1B3, LOXL2, DNM1, LAMP1, ITGB1, C1D, TRMT1, MRPL32, HOXC10, NHLRC2,
RD3L, CHRM4, DNAJA1, DOC2A, NOP10, IFFO1, SYNGR4, WFS1, TMEM59L, CDC37L1, ANKRD10, GRIN3B, IL13RA1, BIRC2, PTPN2, TNKS2, TNFAIP8, CACTIN, MRTFA, FAM168A, NDUFA12, PARP2, GLG1, LIMD2, MARVELD2,
TRIM67, WDR54, TAB1, HMGCL, AMBP, TOR1A, IL7, PIWIL2, FAM149B1, BFSP1, RAD52, LOXL3, FUS, PIGB, MUTYH, SYS1-DBNDD2, FADD, CCDC24, ABCB8, UFSP2, GCLC, TPGS2, PTPRK, OAF, SLC25A15,
RAG1, WAS, UFC1, BEND3, CCDC121, GALNT17, CREBZF, HGFAC, SLC2A3, TBL3, MIIP, STRBP, NUP85, ZSWIM4, CARNMT1, NIPSNAP3A, TMEM186, SSR2, KCTD19, APOE, CYC1, ARIH1, NFU1, MRPL28, RIPK2,
VWA5A, CCL16, TBCEL, ART4, PHRF1, PTRH2, SKP2, ATPAF1, SEL1L, KDM4D, ELAVL1, AP4M1, NDUFV2, WDR38, C2orf92, PPP1R21, C12orf60, MRRF, CEP104, CCDC82, KCTD9, SCML1, AMBRA1, AZU1, SRRM2,
RARA, MAPKBP1, WIZ, ATG4B, TSNARE1, MTSS2, ECM1, PSME2, FERRY3, BLTP3B, PLAT, LUC7L, PLEKHA7, CUL3, LARP1B, RNF113A, CRIP1, KLHL28, SDHAF3, LBHD1, DTX3L, LPIN2, RALGAPA1, MED10, FOXA2,
NEK1, AOPEP, SLC16A10, R3HDM2, CISD3, ZNF576, LONRF1, ANXA2R, EMC6, POLR2K, SLMAP, MEIS1, CCDC150, ANKRD42, MGAT5B, ACTR3, BRK1, GJC3, SDCCAG8, ZNF569, XYLT2, DAPK2, THBS4, NGEF, ZBED8L,
EFTUD2, GOLT1B, CPNE8, EIF4A1, BORCS7-ASMT, ARRB1, CENPN, SLC11A2, ADGRB1, GGA3, ZDHHC14, NUCB2, DLEU1, BCL11B, SHFL, THAP12, AP1S1, ARHGAP18, DNAAF10, FSCN1, N4BP2L1, HNRNPR, UBE2R2, TNFRSF10B, CDR2,
COPS7A, MAP3K7, IGBP1, POC1A, WIPF1, SPESP1, VSNL1, ACSL1, TDG, KIF22, STOML1, ZFYVE27, GM2A, GIPC2, SNRPD1, RPRD1A, OXT, POLR2A, SPEN, METTL21A, SQLE, RPS13, RAB21, IVNS1ABP, DRG2,
TMEM201, CDK5RAP1, CNIH2, RAP1B, REV1, GPATCH11, FPGS, NBR1, ZNF740, FAM135A, AKR1B15, RTBDN, SIRT4, RAB42, JKAMP, PLAAT5, PCSK7, FSTL3, TSEN2, ANKRD55, MBLAC1, PTPRA, PNPO, ECE1, ALG2,
CD82, MAGI3, KIF20B, IGLV3-19, SYCE3, ZNF589, SSBP2, PRPF40B, CPED1, IZUMO1, NUP88, POLA1, SLC2A9, LIG3, CAMK1, SCARA3, ZNRF2, FBXO24, UTP4, TMEM127, HIKESHI, RESF1, MON1A, RBM42, ZNF23,
PIN1, ENHO, NQO1, TNRC6C, DDHD1, TMEM237, PRRT2, MAP1S, KDM5A, DTD2, MYL11, IGFL4, TBC1D15, TMEM52, GALNT12, HACL2, ADISSP, DSCR4, AGTPBP1, CRIPAK, PSMC2, TTC38, FTH1, FBLN2, THBS3,
SLC34A1, INIP, ATP6AP1, CKAP2, DESI1, CDH15, LNP1, GOT1, GPANK1, AHSA2P, DOCK11, MCM10, EVL, SPATA12, FAM78A, RRP8, G0S2, DLD, SDSL, DNM2, SPATA24, BORCS5, GHDC, FAM13A, HIPK3,
HAVCR2, CAPRIN2, NF2, SPATA4, SNX13, TMEM8B, PIP4K2C, MRPL14, PRR14, RNGTT, TULP2, ESF1, PTPRH, TMEM248, AGGF1, UNC13D, GNG7, SKIL, MIB1, FAM241B, ZNF550, COX20, PLBD2, SLC27A4, MSH2,
PMPCB, CUTA, RAD9A, TAOK1, DR1, VPS36, KIF6, RIN3, USE1, PGD, PNPLA4, H2AC4, MICAL3, AP3S2, TIGD5, POLR1E, ZNF419, EIF5, STMN3, COX18, PSMC6, FNDC4, RPL17, NUDC, PREB,
PWWP2A, LARP4B, CCDC15, ZHX1-C8orf76, CALR, UBE2G2, C1QL1, DTWD2, SLC26A9, CTNS, CDK8, CDC42EP1, NECAP2, TAPBP, PRELID2, FBXL8, PHF24, MTA3, KLHDC9, TM4SF19, NPHP4, ACCS, MRS2, LSM6, MIOX,
INHBC, PPM1J, PNISR, GTF2H5, HCN3, SF3A1, TSPAN19, LNX2, SRPRA, TPT1, HECTD3, TMC7, DYNLRB1, TPRKB, ZMYM5, ZNF639, LRIG3, CDC23, TRIP6, SOAT1, RBMS1, FBXO30, HSPA2, USP30, ANXA7,
CDKN1C, TP53INP2, PRKACA, DERA, SMPD3, TMEM267, GLCE, METTL25B, CLCN6, MKNK2, DEF8, TENT5A, SLC38A12, PCGF6, KIFBP, RASA1, RITA1, ZNF749, PDSS1, PGBD1, PYCR2, EFHD1, C6orf136, SPRR2A, TMUB1,
FXR2, C8orf33, RAD18, SNX4, LRBA, RPL7A, KARS1, ARFIP2, ARAP1, NPAS2, ZNF518A, TOP3B, USP19, FAHD1, ZFAND2B, FASTK, ORAI1, LIPT2, NLRP12, ZNF350, TMEM179B, DUS4L, LYPD5, INKA1, BSG,
ABHD12, FCER2, KMT5A, TSPYL1, LCN8, ZBTB37, SERPINA11, BSDC1, TRIM28, TRADD, GOLT1A, ARTN, MICOS10, GPATCH4, AJUBA, NKIRAS1, CBX3, SP1, BRICD5, SUSD2, SLC22A4, TIGD1, TIMM23, ARHGAP27, NOL8,
RMI2, ARMH4, LRRC75B, RBM23, NOL12, SNTB2, IGFBP1, GTF2A2, HNRNPAB, RTL10, ZNF497, CDC37, PLIN5, ARVCF, MTM1, NOB1, PTPN14, SPACA5, ZNF326, TTC5, ZNF518B, SLC7A10, ZACN, NOA1, CTNNBIP1,
ETF1, SACK1D, U2AF2, RUFY2, DCTN2, CDIP1, SLC4A2, SUV39H1, APEX1, SDF2L1, ABCF3, MRPS15, TIMM29, LMNTD2, CBFA2T2, NEXN, THEM4, CCDC117, TTC6, DPP9, PLEKHA5, ISG20, ZBED3, SEMA4B, ARHGAP44,
TRMT112, SFI1, CRAT, DUS2, MAP2K6, STX3, PTGES3, ZNF891, RPS6KB2, LOC645967, OXLD1, CDC25A, ZNF843, ABL1, SNRPC, ZNF77, TRIM22, ZC3HAV1, TERF2, ZNF668, NCKAP1, TMEM212, CEP63, SELENOP, RBBP6,
KIF11, TMEM101, GRPEL2, TMEM223, ABCE1, DRC12, VASN, NMNAT3, MELK, PCMTD2, KRT10-AS1, GGNBP2, CLDN16, ZNF280B, MACO1, CNTRL, DPY30, PDHA1, HEMGN, MYBPC2, PRR14L, ARHGEF17, C1QTNF6, RNF26, DDB2,
ABCB6, ANAPC7, PPP1R15B, DAP, DIS3, KYAT1, ELP6, TALDO1, ADAM22, WDR5B, TRMT44, POLR1G, NIBAN2, UBD, RPL17-C18orf32, DHTKD1, TELO2, DGKD, PLXNB3, ZNF691, SLCO4A1, MARCHF8, PRRT1, OTUD7A, ABHD13,
FDPS, B4GALT2, GRIK4, AUTS2, NGLY1, FRRS1L, RBAK-RBAKDN, RNF39, ALKBH4, ARL16, PCMT1, EIF2A, C6orf47, ABT1, MCAM, PSORS1C1, TRMU, MIF4GD, PPFIBP1, PIGM, MTHFD2L, SGSM1, SLC25A13, HIGD1A, PATZ1,
RPS17, DNM1L, SCN4A, LSM11, ISG20L2, HGS, ZBTB38, MYO1B, TCAP, CLDN7, ZNF133, C1orf216, PRAG1, RPS5, RPL21, CCNE2, CCNB1IP1, SRM, SLC10A7, ZNF76, MCRIP2, PPP1CB, WDR75, SLC28A1, ST3GAL4,
CHTF8, BRI3BP, MIEF1, PTBP1, CHAF1B, CAMTA1, DRAM2, AARS2, ZNF682, TMEM123, RAB17, URGCP, UBQLN2, DROSHA, ATAD3A, RNF8, BRMS1, NUP205, PHKA1, CLDN1, PRPF8, UVSSA, MSANTD3, STARD7, JAML,
ACSF2, DMAP1, FAM131A, DVL2, CDK7, SP7, SP8, CLCN7, DNAAF4, QSER1, UQCC3, ATP13A4, KMT5C, STEEP1, CENPP, NSL1, WBP2, PPP2R3B, RBM15B, VPS54, CDNF, ALG1L1P, TRAPPC6B, SRP19, TPST1,
LRCH4, YOD1, BORA, BRAT1, LIMD1, CCDC38, WDR7, CYBA, SMIM15, TLE3, CEBPZOS, KIAA0753, DERL1, GNB1, TIPIN, RASSF10, MTRF1L, MFSD11, ATP13A3, NR1I3, GTF2I, IST1, SPHK2, CIB1, SDC1,
SOX9, BRCA1, TGFB1, ADSS2, USP20, THRAP3, CD63, KRCC1, DMD, ORC1, SRGAP1, MGST2, CDC25C, NEDD8-MDP1, TVP23B, ZNRF3, KLHL36, KCP, SLC48A1, SURF1, ENTPD4, FARS2, PPP1R37, CENPK, FANCI,
PRRG2, CYB561D1, ATF7-NPFF, RBM17, NCAPH2, NSMF, BCL11A, ETNK1, MRPL43, TATDN1, ATP5PO, HNRNPM, RPS6KA4, USP24, SLC25A11, KRT3, CYB5D2, WHR1, ISL2, SART1, RRAS, RUVBL2, ZFAND1, HCFC1R1, ACTR1A,
BCAT1, NXT2, TMEM106C, CCDC7, ASDURF, FUT8, CD300LG, NDUFS1, PYROXD2, ANP32E, HECTD4, CCDC125, FAM186A, MISO1, GATD1, DCBLD2, LURAP1L, EXOSC6, ALDH4A1, DHX37, ZNHIT3, NARS1, NIFK, BABAM2, TZMP1,
PRMT5, NUDT1, TSNAX, IL27, DUXB, CITED2, ANG, ASB6, GLE1, NOL4L, SYNCRIP, FEM1B, CCDC146, WDSUB1, DPP4, METTL1, COQ3, LMBR1, ORMDL2, HNF4A, LARP7, KRI1, CLEC7A, SH3KBP1, TTLL12,
TPPP3, PSMA1, FOXK1, PSPH, RING1, SP140, ARID3A, RCOR3, GPR18, RAB12, GPR155, SPAG9, CDT1, ZNF274, ZNF585A, CCDC69, DGKQ, UBE2O, ERCC5, AP5Z1, TSSK6, ARFIP1, ERCC6L2, BPNT2, KIF4A,
XTBD1, TDP2, KNTC1, ACOX2, THAP8, CNPPD1, KCNQ2, PPIL4, IRF3, TRAK2, ATF6B, TINF2, EIF4G2, MAGEA12, SMC6, RUNX1, PITHD1, STAU2, CWC25, IDNK, ZNF286A, ZBTB6, AKAP3, ZNF622, TMEM181,
LBH, CXCL17, ZNF367, GK5, UBXN10, ZNF699, DUSP6, STK36, APOOL, ZNF420, ANKRD6, AUNIP, ZNF747, MDM4, OTUD6B, ERI3, CCDC40, FAM89B, NDUFA9, TMEM63B, DYNLRB2, KIAA1671, UBE2D4, HOXB4, ZNF57,
CNNM2, HSPBAP1, TRIM35, RPA3, MDH2, USHBP1, DNPH1, HJURP, TMEM243, SEC11C, RPS23, OVCA2, LGALS12, MRPS26, LZTR1, PFDN6, DEPDC4, ANKRD2, S100A13, CHURC1-FNTB, GGN, BLOC1S1, SCYL1, VTA1, PALS1,
PJVK, TSC22D2, ARL4D, PIPOX, SRP54, CHP1, C11orf68, TRAM1, PGGT1B, PEX39, POMGNT2, CLTA, GGT7, TMEM64, THYN1, ACP1, CPNE2, EPOP, ALG12, MTX3, ANAPC16, TFEB, TNPO1, KLHL27, ZSWIM7,
FUBP1, MAP4K2, IQGAP3, RPRM, MBD1, SLIRP, UST, SYT7, MSANTD2, LZIC, SNRNP70, ZNF775, NME2, ATRN, ZFYVE9, TLE2, MSMB, SAMD4A, EIF1B, USP38, PTPRF, TMEM43, DNASE2, PALD1, SEM1,
SLC19A2, PLEKHJ1, SPACA9, MIA2, SOBP, AKAP9, SERBP1, BAZ2B, FAXDC2, EFCAB11, KLHDC10, MBD4, MARCKS, RAB3A, TGFBI, ANKRD40, RFWD3, HCCS, ACAD8, RTTN, EPB41L4A, MTG1, CSGALNACT2, ARPC3, ATM,
SLC39A14, HES1, PTPMT1, TMEM185B, NELFB, INTS6, CASTOR1, NFYC, GNB1L, MVD, CARMIL3, PLSCR2, RUVBL1, CHMP3, PIGBOS1, ABLIM3, DDX6, PLXDC1, FYRD1, LMO2, TMEM209, GAN, MAGEB2, NR2F2, NIPA2,
GAR1, ZFPL1, CCNJ, IL10RA, CCDC3, PDF, CFAP221, ZNF671, NUMA1, ESPN, ANKRD18A, DIABLO, IGLV3-32, HPD, RILP, ZIM2, NFE2L2, NPC1, GEMIN2, CYP20A1, TCF25, KLHL18, TMED1, WASHC4, ZC3H11A,
USP12, AVPR2, MTCL2, ZHX2, MPG, MGLL, FTSJ1, MRPL36, PCSK1N, CDK9, CCDC85C, TM7SF2, KLF11, CFAP52, NCOA6, SLC41A3, FGA, NFYA, ZNF629, RDX, RPL26, SOCS7, NCBP1, LEMD2, KRTAP2-4,
FMO4, PHF10, BAMBI, TMEM79, NAPG, SNX8, RECQL, C2CD2L, YAP1, MEF2D, DOCK6, ATP6V0D1, ASPHD1, RHBDL3, SERPINB6, GLI1, NLRC5, MKRN2, SUN1, SPAG17, POU2AF1, NBPF1, FXN, GZF1, UCK1,
NSG2, CRKL, EFNA2, CDC42SE1, TCFL5, MBTD1, BCAP31, JMJD8, GUF1, RNF24, LILRB1, GLO1, NFIL3, SH3YL1, DLX2, LRRC14, GSTM4, TRIP13, SERPINF2, ABCF2, ERVK3-1, IP6K1, MDC1, ARHGAP24, BICD1,
DPP3, ZBTB40, RAB34, SRRM5, MITF, POLR1F, CUL4B, MRPL47, AACS, MAPK8IP3, SPATA7, APEH, C1orf174, N4BP2L2, ARMC2, MLH1, ZNF317, ATL2, PPIH, USP40, FZD4, UXT, ASB8, FBXL9P, ANKIB1,
SERPINB1, KIAA0319L, LSM7, KIF14, RELL1, ZZEF1, ATG4C, ALKBH5, PPP2R2A, ZNRD2, ESCO2, ZNF461, FIRRM, MED15, BBS12, SNTB1, SIN3B, PHACTR4, C5AR1, NR2F1, CSF3, CCDC12, ATP6V0A2, RSF1, KANSL1,
RHOF, DUSP14, CEP57L1, GTF2H3, SORT1, IGF1R, RAB3IL1, MAML1, TBXA2R, EPS8L3, TRAJ22, PPIF, CHLSN, SCPEP1, RANBP10, ACAA1, PGAP2, HTATIP2, TRIM7, TBC1D22A, NUFIP1, ZNF7, TGM2, TUBGCP3, CTH,
CD300A, PDCD6, HPS4, MCPH1, TMEM183A, DIP2B, OBSL1, F2RL3, CTDSP1, SPOP, CYP3A43, ADD1, PTPN4, HSDL2, POU3F2, ALDH18A1, VDR, STAM, C19orf47, PSMA6, ORC4, FSIP1, TAS2R14, OAZ1, NMT2,
CXCL2, GNMT, RPTOR, ATP2C1, ZNF256, ARPC1B, CARHSP1, ZNF248, MED1, EAF2, STK4, UBE2H, IPPK, CERS2, RSAD2, CCL3, SSR1, GAPDH, ELF1, NDUFS5, DTNA, DYRK3, PDE4D, MNX1, WFIKKN1,
TYW5, SAFB, CFAP90, CLN8, EIF5B, TSEN54, HOXB5, ARL2, CFAP298-TCP10L, SLC13A3, RIPK4, FLYWCH2, NOP53, CDADC1, EEPD1, CLIC5, RPS20, ARHGAP25, CERS5, GSTO1, RICTOR, LPXN, HEG1, KATNAL1, CDC45,
PCYT1A, C6orf52, VAMP3, DUSP9, EARS2, KLF7, PRM3, POLR3G, R3HCC1L, FTO, STX12, BBX, HIBADH, MFSD6, CYP1A1, C3, PRMT2, ITCH, STK11IP, H3-3A, USP5, AGBL2, ANP32A, MAOB, SS18,
TAF1B, XKR9, MVP, ABHD11, NADK, ATP1A1, DEMA1, OGDHL, SF3B3, CLOCK, STRN, MED29, HNRNPK, GFOD2, ILF2, PNKD, TBX18, RBBP4, BOP1, NIBAN1, CIITA, NUP98, RPL39L, EIF2AK4, AP2A2,
CAPN15, LAPTM4A, PRAME, PGM1, TAF6, ITGB1BP1, EGLN3, CCDC148, NDUFB10, ANAPC10, AKR1D1, NELFE, BCL3, FAM81A, HNRNPA0, TPM1, ARHGEF12, DEK, STUM, PPP2CB, CENPU, ERGIC1, PTPN22, SLC26A6, GDF15,
ITK, KCTD18, CPLANE2, PIK3R2, EWSR1, ZNF786, SEC16A, RABGAP1L, WTIP, NASP, DNAJC30, SYF2, TLCD3B, POC1B, ZNF511, AKT1S1, CYB5R4, DYSF, UTP25, GRHPR, RPL35, SAE1, H2AC21, SKIC2, CHD9,
FNDC3B, TUBGCP6, DOCK8, MRPL4, PTGR3, TRIM41, DHX30, SMARCA4, CENPV, TEAD4, GTF3C4, GAPDHS, ATP5PF, NAA60, ZNF263, MORN2, EXOC3, ZNF512, RCN1, SLC66A2, TACR2, PSME1, YWHAB, H2BC13, NT5C3A,
CAMSAP2, B3GALT4, DNAJC14, MEGF8, PGP, TNIP1, MIPEP, USP48, FIS1, BIVM, CDC26, YIPF2, RAB40B, PIM2, EHD4, TMEM134, DHX35, UBXN4, GTF3C6, TBC1D10C, PEX11B, PARD6A, TPD52L2, SCAMP4, NKAPD1,
GATA1, HNRNPH2, SLC25A36, GFM2, CNOT8, HOXA5, AKAP8L, ACOT8, CENPO, WDR18, CASP2, TMEM9, NEDD8, ZBTB42, TMEM165, FCHSD2, TOMM6, CMC1, CHMP2A, ZNF678, APAF1, PPP2R5B, C18orf21, KLHL5, METTL25,
PHB2, TBL1X, C19orf48P, KIAA0513, STPG2, PEX6, ZIK1, SMARCC1, RNASE7, RPL28, ALLC, COPB2, TACC1, ZNF646, CRLS1, DNAJB2, OTULIN, NOSIP, TRAM2, C1orf122, TBP, RNF151, PNO1, CDC50A, ZKSCAN3,
KDF1, NUP188, FH, FBXL13, RTEL1, GALNT18, ZNF8, RABGGTA, CCT8, PXN, FMNL2, PCDHB2, FAT4, INO80C, KAT8, KDELR1, H2BC3, CXCR3, TSLIG3C, ELP1, IGLV1-40, SCAF8, PRKAR1A, TROAP, TAOK2,
TAF8, RAB1B, LDLR, VIM, TMEM205, MIS18A, GNE, PLEKHH2, SLC35F6, NEK8, NUB1, UTRN, DUSP23, ALDH1B1, BTK, PRAM1, RAB29, IL6ST, ATP5F1C, AGFG1, SPRYD3, E2F1, SNUPN, DNAI4, RPL26L1,
C11orf91, RPL38, KCMF1, FAM178B, SUGCT, RPS27, CLCN2, BTF3L4, POLDIP2, SLC67A1, TCAF1, RANBP1, RNF138, H1-3, PALB2, RHCE, ALDOC, COG5, GGH, PEF1, ERH, DUS3L, ZSWIM6, FLVCR1, FNTB,
MUC13, TECPR1, DLG2, PERCC1, STK38, SMG5, SNORC, APOBR, KDM8, LRFN2, SNRPA1, SRRM3, PAICS, MED26, TMF1, SCD, SPC24, TBCCD1, SLC7A2, MRPS24, ADPRM, CEP350, MLST8, GLB1, PSMA4,
TBXAS1, CISD2, TESK1, LOC730098, CLP1, RASSF5, ZYG11B, ETNK2, PTPN18, BCL2L11, APOBEC3H, ROPN1L, MDK, C11orf65, TRNAU1AP, DAB1, KBTBD6, REXO2, PDRG1, DCAF8, MLXIPL, ZC3H18, SEMA4G, DHDDS, CDPF1,
NUCKS1, CCDC86, RAB1A, GMPPB, STX6, FXYD3, ZNF408, TULP3, C6orf120, MICALL2, LRP10, LRRC9, MAP2K3, DET1, PSME3, EIF3J, NCOA2, GADD45GIP1, LRCH3, MYOM3, UBE2K, TMEM256, MRPL35, ITGB7, PIK3AP1,
RAB11A, ODR4, TTC3, PHTF1, ADCY7, ARF3, SPRING, NODAL, PRPF6, GNPDA2, MSRB1, PNPLA3, H1-0, BNIP3L, ECE2, RPS16, TCEAL8, DCAF15, NEK6, C20orf203, ZFP30, PTPN23, FSD1, CAP1, ISOC1,
TRAF3IP3, ZFTRAF1, MAGOH, CLDN6, UBAC1, HYAL3, MAPK14, HS3ST3B1, DNMBP, CFB, SYCE2, PDSS2, TRAPPC2L, GADD45A, PRH1, RTRAF, DUSP1, RNASEH1, ENGASE, AHCYL1, IGLV3-10, RAN, TTBK2, GALNS, ZNF223,
NEURL3, C1orf232, CDK5RAP2, POT1, C19orf73, HEXA, RNPEPL1, TMEM98, OSBPL6, HSPA1L, WBP1L, TEX2, TEX14, MBL2, MORC3, PGK1, PIH1D2, PTDSS2, GPT2, CRYM, ROCK2, ATP6V1E2, SRPK1, CHAC2, DNAAF5,
TASOR, GDPD5, PPIL3, PCMTD1, RBMX, LRMDA, C3orf86P, TTC14, ELOF1, PHETA1, ARFRP1, SECISBP2L, UTP15, ZNF506, IQCC, MIF, BCS1L, CCDC57, SEC23A, STRN3, ING5, METAP1, ZSCAN12, BRSK1, REEP4,
SERPINI1, NME1, ASB3, ZNF253, C8orf82, ESR2, MCM5, EFHC1, DUSP13B, RIOX1, SUMF1, CHCHD2, SHB, LSM12, MBTPS1, SKA2, SEPHS1, CARD19, JADE2, CD164, KIF13A, VSIG10, PRPF38B, TRMT61B, SRCIN1,
BFSP2, ATXN1L, RBM4, MCL1, MAN1A1, PTEN, PREX1, ZNF493, ZSCAN21, C12orf43, GLI4, PDE6D, HESX1, TCTA, ZFP37, PPCDC, MCEE, ALKBH7, CAMLG, SCAF1, VPS37D, TMSB4X, TCTN1, SIK2, RAPGEF5,
RAB32, MYO1G, MAST4, TRMO, NOXO1, TMEM229B, CYTH2, ODAD1, TARBP2, XPO6, TUBA1B, CUX1, CD72, SAMD11, GALE, DORIP1, SPTY2D1, CCDC43, EDRF1, ERN1, C19orf12, SMG1, ZNF614, CRTC2, DYNC2I1,
TCAIM, MANF, ACAD9, ODAD4, EIF2B4, GDF2, TMEM234, CLIP1, USP2, IDH3A, HDAC6, CPOX, CDK11A, INPP5K, STK17A, CCDC142, TRAPPC14, COA5, USP3, JPT1, CYREN, ACTR6, ZNF556, PRR11, FOXO3,
EHBP1L1, APPBP2, VPS53, ATP5MF-PTCD1, GPR137, SACK1F, LSM2, NCBP3, STAT5B, RPL3, CIAPIN1, OSTF1, ARMC9, CDCA7L, CNOT1, INAFM1, TTF2, NXN, GTF2IRD1, SPIN4, RAB5B, PIGG, DHX40, SMIM19, DTX4,
PDIA3, SMIM14, ATP6V1D, SYPL1, SLC25A42, CTU1, WDR82, ABITRAM, NUDT9, PPOX, DMRTC2, SOWAHC, TMOD3, ZNF808, AP2M1, SPTB, PTS, MTMR9, LEMD3, PCK2, NUDT18, PCGF3, GLIPR1L2, CEP68, WDR74,
IL11RA, ZEB2, SRSF5, RAB31, PLLP, FYCO1, UPF1, EMC2, KCTD11, PDZD9, SLC25A39, NHLRC1, ATRIP, C8G, DUSP11, CKLF, ASB1, ANGPTL8, ZNF565, SF3B1, SLC2A5, SLC25A25, TULP4, TAF1, MIMS1,
CBLN3, METTL14, HARS2, BKGD, UTP23, CARM1, CNPY4, SEMA3G, FZD5, RPS21, SLC49A3, MADCAM1, IBA57, MPC1, DKK1, SLC25A5, FAM114A2, SNX14, RUSC1, DDX25, TMED10, SEPTIN7, EMP3, SCP2, SLC7A6,
ENAH, RPS26, ANKRD28, RHEX, PARP9, ERF, FKBP8, LSM14A, MED17, SLC66A1, C11orf98, TOB2, DUSP28, AK4, POLR3C, ING2, MICU3, ZNF177, PUM1, NSUN6, SYN3, GOLGA4, AK9, HDAC7, ASF1A,
HMGCR, MICAL2, FAM177A1, DHX36, LCAT, MPDU1, GRIPAP1, CMTM8, PRKAB1, OST4, UBR7, CIMIP5, C9orf85, HSPH1, GNB5, CCDC78, IL2RG, PPP1R14A, ACTR8, SYP, CZIB, RECQL4, RAB30, PLS1, ZNF445,
CCDC88C, VPS16, FEN1, FCMR, FKSG59, SHPK, SLC10A3, TPX2, DDX18, GTF2B, CDC16, TSC22D4, TMEM238, C2CD3, SAP130, CDIPT, ZBTB43, SQOR, HYOU1, RAB24, NUP107, PRKAG1, IGDCC4, TBC1D24, NCK1,
HSP90AA1, NDUFS6, MAIP1, ARL1, POLK, TMEM140, MRPL22, JAG1, COQ5, SCAP, GNPTG, STX7, CLK1, CLUL1, RGS12, PPP2R2D, FZR1, NACC1, SHMT2, SLC2A1, XBP1, ZNF721, IFRD1, FOXA1, EFCAB7,
CSMD1, ZZZ3, SLC5A11, AFDN, SLC33A1, TMCO1, PACSIN2, SRSF10, HSD3B7, YPEL1, MYDGF, CFAP96, PLXNB1, FAM174C, TOP3A, DHODH, GTF3C1, LINS1, HINT3, COG1, UBAP1, RRP9, TMEM60, PCNX3, CFAP68,
TMEM168, SDHD, MTBP, IDI1, RRAGA, GSAP, FCSK, IER3, ASB16, FRAT2, HSF2, E2F3, MBNL2, BMPR2, HIVEP2, CDKN2C, HSDL1, HOMEZ, FKBPL, NRN1L, ARG2, SPAG4, ZBTB2, TBL1XR1, CEBPB,
KRABD2, COX17, WDFY2, RPL37, NCOA1, ACSL6, COL9A2, TCEA1, ZNF280D, NPTN, SLC37A2, TCERG1, NOL9, SLC25A12, TOPORS, SMLR1, TOE1, MSI2, ZSWIM3, DOHH, DLAT, GSS, CYP2R1, NAA35, VSIR,
MZF1, DCP2, TMEM222, SPEF2, MYO18B, FOXO1, BCAR3, PTPN9, RAB5A, SRFBP1, MAPK13, MACROH2A1, CCT5, PRMT7, STK17B, CCDC126, HACL1, SNRPD3, TFF3, PUS7, SANBR, ZNF558, TMEM218, STARD5, ZNF440,
ZNF71, BATF3, SUPT16H, RFK, UBE3A, NEK7, PIM3, MAD2L2, DPYSL5, TRIB2, LGALS3BP, THOC5, LOX, NDOR1, ADGRL1, MRPL39, RAP1GDS1, CFAP263, AHNAK, SLC25A44, YBEY, CLIC4, PCDH9, AP3M1, MPHOSPH6,
TOP2B, ZSWIM1, ST3GAL3, TUBB2A, UIMC1, ABCD3, TTC21B, COX4I1, SLC35B4, CTC1, ALS2, TMEM263, TMEM39A, HIPK1, CLUH, ADPRS, YTHDF1, IGF2BP3, NLRP14, PIGT, STX16, RPS27A, CBX5, UXS1, UBQLN1,
PCK1, JAK3, MEF2C, SMARCA2, CFAP184, WHAMM, TGDS, CRACR2B, DOK6, WDR91, NXT1, PFDN5, ZNF416, RBP4, ZNF205, ERICH1, MRPL15, AQP6, VMA22, CCDC102A, SMARCD2, ACOT6, MFSD8, TENT5B, TDP1,
RB1CC1, ZNRF1, LMAN1, NUCLEOLIN, SHISA5, MST1, SLC39A11, N4BP2, SLC17A7, TTR, ADGRE3, GMDS, UQCRC2, KIFC2, BAK1, SLC43A2, ST20, NRL, TAS1R1, LDHA, ST6GALNAC1, ERP44, SLC24A1, SLC12A9, NDUFC1,
GRK5, NDUFB3, ARL14EP, MOCS3, MZB1, QPCTL, ZNF703, ANKMY2, PSMD1, GUCD1, CRBN, PNMA1, GCKR, IFT122, ASAH1, XRCC4, RBBP9, YEATS4, SNRNP25, KATNAL2, IL17F, THOC1, PLCB1, SEC23IP, ZNF182,
ACO2, PHIP, RRP12, MBLAC2, CLASRP, TSLIG3B, ARHGAP4, THAP5, HMGN4, VPS33B, SH3PXD2A, ASIC4, WWP1, ALMS1, SMC1A, PRDX5, KIAA1191, KDM6A, C5orf34, TCHP, DNHD1, IGLV1-47, RCC2, STRADA, NRSN2,
ZNF48, RBM39, ANTXRL, NOTCH1, COQ7, UBE2B, PRKAA1, ZNF79, JAGN1, ACP5, RPS6KA1, HES7, MINDY2, CERCAM, CRELD1, SH2D6, EXD3, DAGLA, UPK2, TMEM198, RAD23B, GORAB, TMED7, BCAP29, VARS1,
BCL2L13, TYW3, LMO4, SORL1, CCDC68, QKI, POLR2H, A2M, RANBP9, TMEM129, PTPA, GALP, ARMH1, CCSER2, CHCHD1, CCRL2, MPST, ADNP2, H2AC7, KNL1, RPL23A, PIP5K1B, U2AF1L4, ZC3H11D, HSPG2,
PDZD11, YIPF4, STX16-NPEPL1, NEK11, TMEM131L, RRP36, AMPD3, ITPR2, CFAP69, ZNF625-ZNF20, C6orf62, SAMD4B, EBAG9, CTSA, CRAMP1, KNOP1, PAK1, ZNF214, BET1, FXR1, SPTAN1, BMERB1, MFGE8, RC3H1, COLEC11,
RND1, CREB3L4, H6PD, PRPF40A, NUP43, COMMD9, SORBS1, GXYLT1, FOXH1, CLGN, IFT88, PIKFYVE, MARF1, ETAA1, WDR70, TAGLN2, PARL, EXT1, ZNF695, FBXO22, NCDN, RNF214, NSUN2, HOMER2, PISD,
ZNF169, FMR1, TMEM156, UBA2, LRRC32, HSPB1, FIP1L1, RPS6KB1, DUSP7, BCR, IER3IP1, ORC5, SPCS1, SERF2, CHERP
